L-phenylalanine N-acetyltransferase activity
Escherichia coli K-12, Gene Ontology annotations

Catalysis of the reaction: L-phenylalanine + acetyl-CoA = N-acetyl-L-phenylalanine + CoA + H+.

Identifier: GO:0050176
Synonyms: phenylalanine N-acetyltransferase activity
Parent terms: is a L-amino-acid N-acetyltransferase activity
Aspect: molecular function
Evidence codes: EXP inferred from experiment; IEA electronic annotation

Genes annotated directly (1):
- yhhY (N-acetyltransferase YhhY): enables, EXP PMID:27941785; IEA
